Organism: Homo sapiens
Source: miEAA, GO Annotations indirect mature

microRNAs (122):
hsa-let-7a-5p, hsa-miR-1-3p, hsa-miR-10a-5p, hsa-miR-1207-5p, hsa-miR-122b-5p, hsa-miR-1236-3p, hsa-miR-124-3p, hsa-miR-1247-3p, hsa-miR-1260b, hsa-miR-1287-5p, hsa-miR-1290, hsa-miR-1295b-3p, hsa-miR-1299, hsa-miR-1302, hsa-miR-130a-3p, hsa-miR-130b-3p, hsa-miR-148b-3p, hsa-miR-15a-3p, hsa-miR-15a-5p, hsa-miR-15b-5p, hsa-miR-16-2-3p, hsa-miR-182-5p, hsa-miR-1827, hsa-miR-183-3p, hsa-miR-1909-3p,
hsa-miR-192-5p, hsa-miR-195-3p, hsa-miR-203b-3p, hsa-miR-206, hsa-miR-21-5p, hsa-miR-218-5p, hsa-miR-219b-3p, hsa-miR-301a-3p, hsa-miR-301b-3p, hsa-miR-302a-3p, hsa-miR-302b-3p, hsa-miR-302c-3p, hsa-miR-302d-3p, hsa-miR-302e, hsa-miR-302f, hsa-miR-3122, hsa-miR-3135b, hsa-miR-3167, hsa-miR-3182, hsa-miR-3185, hsa-miR-3201, hsa-miR-335-5p, hsa-miR-3612, hsa-miR-3613-3p, hsa-miR-3616-5p,
hsa-miR-3620-3p, hsa-miR-3661, hsa-miR-3666, hsa-miR-3668, hsa-miR-3671, hsa-miR-372-3p, hsa-miR-372-5p, hsa-miR-373-3p, hsa-miR-378j, hsa-miR-381-3p, hsa-miR-3908, hsa-miR-3913-5p, hsa-miR-4282, hsa-miR-4295, hsa-miR-4298, hsa-miR-431-5p, hsa-miR-4473, hsa-miR-4484, hsa-miR-4529-5p, hsa-miR-4535, hsa-miR-454-3p, hsa-miR-4635, hsa-miR-4649-3p, hsa-miR-4671-3p, hsa-miR-4717-5p,
hsa-miR-4722-5p, hsa-miR-4763-3p, hsa-miR-4776-5p, hsa-miR-4782-5p, hsa-miR-500b-3p, hsa-miR-516b-5p, hsa-miR-519a-3p, hsa-miR-519b-3p, hsa-miR-519c-3p, hsa-miR-520a-3p, hsa-miR-520b-3p, hsa-miR-520c-3p, hsa-miR-520d-3p, hsa-miR-520e-3p, hsa-miR-526b-5p, hsa-miR-539-5p, hsa-miR-548ag, hsa-miR-548ai, hsa-miR-548an, hsa-miR-548b-3p, hsa-miR-548ba, hsa-miR-548m, hsa-miR-5582-3p, hsa-miR-570-5p, hsa-miR-5704,
hsa-miR-5706, hsa-miR-573, hsa-miR-578, hsa-miR-6128, hsa-miR-613, hsa-miR-615-3p, hsa-miR-631, hsa-miR-650, hsa-miR-670-3p, hsa-miR-6722-3p, hsa-miR-6768-3p, hsa-miR-6783-5p, hsa-miR-6808-5p, hsa-miR-6839-5p, hsa-miR-6865-3p, hsa-miR-6893-5p, hsa-miR-711, hsa-miR-7158-3p, hsa-miR-875-3p, hsa-miR-876-5p, hsa-miR-877-3p, hsa-miR-940

microRNA set: voltage-gated chloride channel activity (GO:0005247)
